Renal A-498 BTO:0003769 P003196
Homo sapiens, Enrichr library ProteomicsDB 2020

Set type: proteins with high abundance in a cell line or tissue by mass spectrometry
Resource: https://www.proteomicsdb.org/

Genes (323):
SIK2, ADAT1, CA12, CAPG, ALDH1B1, DNM2, LAMP1, HIBADH, RAB2A, SLC25A13, POR, KRT10, TMEM167A, TXNRD1, TRAM1, ADH6, BCOR, MANSC1, SEMA4B, COX7A2, ACLY, PSMG4, LDHA, AHNAK, GSTM4,
AGAP2, LAMTOR2, FKBP9, HM13, ARHGAP1, MSH5, IKBIP, P4HB, CDH2, PVR, MOSPD1, CRYAB, ATP12A, P3H2, PLXNA2, VMA21, GTF2IRD1, ZBTB2, TMEM14C, GNAS, ZNF770, TMCO1, TM4SF1, LARP6, RAB10,
B4GALT1, MAN1B1, ESYT2, KATNB1, PGRMC1, UBL3, NSMCE2, ITGA3, DMD, MAST2, KDM6A, ALCAM, GCLM, CRAT, CDCP1, RHOC, LRRC8E, KDELR2, VDAC2, HAPLN1, ARHGAP39, TGM2, YWHAG, THAP2, EMP3,
ANXA4, SELENOM, SLC12A9, ISOC2, TAGLN2, GALNT2, EGFR, MAP7D2, CHST14, ITGA1, TXNDC17, REST, BET1, PRR12, PTGR1, PACSIN1, CTSD, ICAM1, FER1L4, RTN4, CKAP4, GNG12, PLXNB2, TOMM7, WDR81,
FAAP100, LAMTOR3, PTGFRN, MRC2, RCN1, LBH, EIF1, PHF12, MMP14, CASZ1, CBFA2T2, ERAP2, RHOB, LOXL2, PPIC, TNRC18, SFXN3, TSPAN13, TNRC6C, AKR1B1, ANXA2, PLXDC2, ERC1, MGLL, GFM2,
STARD13, FHIP2B, PON2, AKR1B10, BLVRA, ACSL4, PDLIM1, FBXO11, SCEL, MYOF, RAB5C, KIFC3, FYCO1, UGDH, MSN, KDELR1, PGRMC2, ITGB1, UBA6, LIN7C, AP5B1, CES2, ARHGEF12, CTSL, CLPTM1L,
CD44, YWHAQ, NHERF1, DHRS3, RGL2, LPCAT1, AHDC1, SETD1B, PLS3, RNH1, PXDN, NOL3, PLAA, LRRC59, NOMO2, EPS8L2, LMTK2, ITGAV, NRP1, ANXA5, CAPN2, FSCN1, IDH2, DNM1, B4GALT5,
PROX1, CAPNS1, RDH10, ITGB8, EHD2, PHF21A, HPCAL1, ALDH1A1, CREG1, GLS, ECE1, LDAF1, PGAM1, PSENEN, KCTD9, BARD1, FLNC, GPX8, ATP10D, BLVRB, PRDX6, NDEL1, EVI5, PSPH, HMOX2,
PRDX3, LACTB2, ALDH1L2, LYST, TUBA4A, MPP2, YKT6, DPP4, DSTN, TBC1D8B, CBR3, TBX3, VAMP3, SOD2, NAMPT, CSPP1, TSPAN4, AKR1D1, CMBL, UQCR11, MAN2A1, GNB2, GNG4, SNX14, ALDH18A1,
DHRSX, ABCB1, GBA1, SDCBP, SND1, TMEM65, ARL6IP1, QPRT, AKR1C3, NPC1L1, NDRG1, FLNA, DEGS1, NRP2, SURF4, ACTBL2, CRTAP, NEFM, NNMT, CTSA, RRAS, FCER1G, PIK3C2G, HEXB, TALDO1,
CRYZ, AKR1C2, SNCG, S100A11, MOB1A, CD70, FBXO21, CD81, PPP1CB, OCIAD2, IER3IP1, VAMP7, CPA4, IARS2, HSPB1, SENP6, ERGIC1, PLIN3, NPC1, P4HA2, USP40, VDAC1, VLDLR, PCYOX1, TKT,
FBXL18, PLOD2, TRERF1, TPM4, SULT1A1, PLXNA1, POLI, GSTM3, KDELR3, HINT1, C5orf15, SSBP1, TRIM16, ABCC3, SERPINH1, AKR1A1, TPCN1, LATS1, PPFIA3, ECI1, ASPH, MELTF, ITM2B, GNB1, EPC1,
PROCR, ABCC4, CPD, TTC21B, SLC25A35, PHLDA3, DHRS7, CD68, ASPDH, ALDH1L1, MBOAT7, EPHX1, MXRA7, SREBF2, FKBP14, GPC6, ANXA1, CD151, CBR1, HKDC1, SMPD1, MGST1, CD276
